Organism: Homo sapiens
Source: miEAA, GO Annotations indirect mature

microRNAs (5):
- hsa-miR-16-5p
- hsa-miR-92b-3p
- hsa-miR-24-3p
- hsa-miR-34a-5p
- hsa-miR-29c-3p

microRNA set: phosphorelay signal transduction system (GO:0000160)
